purine nucleotide catabolic process
Macaca mulatta, Gene Ontology annotations

The chemical reactions and pathways resulting in the breakdown of a purine nucleotide, a compound consisting of nucleoside (a purine base linked to a deoxyribose or ribose sugar) esterified with a phosphate group at either the 3' or 5'-hydroxyl group of the sugar.

Identifier: GO:0006195
Synonyms: purine nucleotide breakdown; purine nucleotide catabolism; purine nucleotide degradation
Parent terms: is a purine nucleotide metabolic process; is a nucleotide catabolic process; is a purine-containing compound catabolic process
Child terms with annotated genes: NADP+ catabolic process (1); purine ribonucleotide catabolic process (62); purine deoxyribonucleotide catabolic process (10); NAD+ catabolic process (4)
Aspect: biological process
Evidence codes: IEA electronic annotation

Genes annotated directly (2):
- DNPH1 (2'-deoxynucleoside 5'-phosphate N-hydrolase 1): involved in, IEA
- NUDT15 (nudix hydrolase 15): involved in, IEA

Further genes annotated to more specific terms (67):
- A0A1D5R147
- ADA (adenosine deaminase)
- ADPGK (ADP dependent glucokinase)
- AGGF1 (angiogenic factor with G-patch and FHA domains 1)
- ALDOA (aldolase, fructose-bisphosphate A)
- ALDOB (aldolase, fructose-bisphosphate B)
- ALDOC (aldolase, fructose-bisphosphate C)
- AMPD3 (adenosine monophosphate deaminase 3)
- ARAP1 (ArfGAP with RhoGAP domain, ankyrin repeat and PH domain 1)
- BPGM (bisphosphoglycerate mutase)
- ENO1 (enolase 1)
- ENO2 (enolase 2)
- ENO3 (enolase 3)
- ENO4 (enolase 4)
- ENTPD4 (ectonucleoside triphosphate diphosphohydrolase 4)
- GAPDH (glyceraldehyde-3-phosphate dehydrogenase)
- GAPDHS (glyceraldehyde-3-phosphate dehydrogenase, spermatogenic)
- GCK (glucokinase)
- GDA (guanine deaminase)
- GPI (glucose-6-phosphate isomerase)
- HINT1 (histidine triad nucleotide binding protein 1)
- HK1 (hexokinase 1)
- HK2 (hexokinase 2)
- HK3 (hexokinase 3)
- HKDC1 (hexokinase domain containing 1)
- HPRT1 (hypoxanthine phosphoribosyltransferase 1)
- LOC694593 (enolase 1-like)
- LOC696959 (phosphoglycerate mutase 1)
- LOC704249 (phosphoglycerate kinase 1 pseudogene)
- LOC710798 (pyruvate kinase PKM)
- LOC714548 (phosphoglycerate mutase 1-like)
- NNMT (nicotinamide N-methyltransferase)
- NT5C (5', 3'-nucleotidase, cytosolic)
- NT5C1A (5'-nucleotidase, cytosolic IA)
- NT5C2 (5'-nucleotidase, cytosolic II)
- NT5DC4 (5'-nucleotidase domain containing 4)
- NT5E (5'-nucleotidase ecto)
- NT5M (5',3'-nucleotidase, mitochondrial)
- NUDT12 (nudix hydrolase 12)
- NUDT18 (nudix hydrolase 18)
- PARP14 (poly(ADP-ribose) polymerase family member 14)
- PARP6 (poly(ADP-ribose) polymerase family member 6)
- PDE2A (phosphodiesterase 2A)
- PDE2A3
- PDE4A (phosphodiesterase 4A)
- PDE4B (phosphodiesterase 4B)
- PDE4C (phosphodiesterase 4C)
- PDE4D (phosphodiesterase 4D)
- PDE8A (phosphodiesterase 8A)
- PDE8B (phosphodiesterase 8B)
- PDE9A (phosphodiesterase 9A)
- PFKFB2 (6-phosphofructo-2-kinase/fructose-2,6-biphosphatase 2)
- PFKL (phosphofructokinase, liver type)
- PFKM (phosphofructokinase, muscle)
- PFKP (phosphofructokinase, platelet)
- PGAM1 (phosphoglycerate mutase 1)
- PGAM2 (phosphoglycerate mutase 2)
- pgi
- PGK1 (phosphoglycerate kinase 1)
- PGK2 (phosphoglycerate kinase 2)
- PKLR (pyruvate kinase L/R)
- PKM (pyruvate kinase M1/2)
- SAMHD1 (SAM and HD domain containing deoxynucleoside triphosphate triphosphohydrolase 1)
- SARM1 (sterile alpha and TIR motif containing 1)
- TPI1 (triosephosphate isomerase 1)
- UCP2 (uncoupling protein 2)
- XDH (xanthine dehydrogenase)
